Klebsiella
Homo sapiens, Enrichr library Rare Diseases AutoRIF ARCHS4 Predictions

Set type: genes associated with a disease
Resource: https://amp.pharm.mssm.edu/geneshot/

Genes (200):
ABCD1, ACP2, ACSL1, ADA2, ADGRE2, ADORA2A, AMPD3, ANXA11, AOAH, AP5B1, APOBR, AQP9, ARAP1, ARHGAP31, ARHGEF10L, ARHGEF11, ARHGEF2, ARL8A, ARRB2, BCL3, C1QA, C1QC, C3AR1, C5AR1, CAPG,
CCR1, CCR5, CCRL2, CD14, CD163, CD4, CD68, CEBPB, CH507-9B2.1, CHMP4B, CHST11, CHST15, CLCN7, CREG1, CSF1R, CTDSP1, CTSB, CTSD, CTSS, CTSZ, CXCL16, CXCL3, CYBA, CYBB, CYP27A1,
CYTH1, CYTH4, DENND5A, DHX58, EFHD2, EHBP1L1, EHD1, ELF4, ELL, EMILIN2, FBRS, FCGRT, FLVCR2, FMNL1, FOSL2, FTL, FURIN, GAA, GAK, GBP2, GNAI2, GPR84, GRAMD1A, GRINA, GRN,
HCK, HELZ2, HK3, HLA-A, ICAM1, IER3, IFI30, IFNGR2, IL10RA, IL1RN, IL6R, IRAK2, ITGAX, KCNQ1, KLF13, LAMP1, LAPTM5, LGALS9, LILRB1, LILRB2, LILRB3, LILRB4, LILRB5, LITAF, LYN,
MAN2B1, MAP2K3, MAPKAPK2, METRNL, MGAT1, MMP19, MMP9, MOB3C, MPEG1, MSC, MYO9B, NADK, NCF2, NFKB1, NFKB2, NFKBIE, NINJ1, NOD2, NPL, NUCB1, OGFR, OSCAR, PARP10, PFKFB3, PIK3AP1,
PIK3R5, PILRA, PIM3, PLAUR, PLEKHM2, PLEKHO2, PNPLA6, PPP1R18, PRKCD, PSAP, RAB20, RAB35, RAB5C, RAB7B, RAPGEF1, RASSF4, RELB, RELT, RHOG, RNF19B, RPS6KA1, RXRA, SBNO2, SECTM1, SH3BP1,
SIGLEC1, SIGLEC9, SIRPA, SLC15A3, SLC2A6, SLC43A2, SLC66A2, SLCO2B1, SOCS3, SOD2, SPHK1, SPI1, SQOR, SRC, STAB1, STAT6, STK40, STX11, SUN2, SUSD6, TBC1D2B, TCIRG1, TFE3, TGFB1, THEMIS2,
TICAM1, TLR2, TLR8, TMBIM1, TMEM127, TNFAIP2, TNFRSF14, TNFRSF1A, TNFRSF1B, TNIP1, TOM1, TPCN1, TPP1, TRAF1, TRIM25, TRPM2, TYMP, TYROBP, UNC93B1, USF2, VASP, VSIG4, WDR81, ZC3H12A, ZNF710
